YTHDF2
Homo sapiens, miEAA, NPInter mature

microRNAs (96):
- hsa-miR-30a-3p
- hsa-miR-365b-3p
- hsa-miR-586
- hsa-miR-200b-3p
- hsa-miR-2115-3p
- hsa-miR-134-5p
- hsa-miR-1253
- hsa-miR-181b-5p
- hsa-miR-4328
- hsa-miR-548e-3p
- hsa-miR-30c-1-3p
- hsa-miR-181d-5p
- hsa-miR-570-3p
- hsa-miR-449a
- hsa-miR-568
- hsa-miR-449b-3p
- hsa-miR-181c-3p
- hsa-miR-33a-3p
- hsa-miR-1236-3p
- hsa-miR-106b-3p
- hsa-miR-101-3p
- hsa-miR-222-3p
- hsa-miR-2117
- hsa-miR-144-3p
- hsa-miR-522-3p
- hsa-miR-181a-2-3p
- hsa-miR-30b-3p
- hsa-miR-139-3p
- hsa-miR-374a-3p
- hsa-miR-548f-3p
- hsa-miR-302a-3p
- hsa-miR-512-3p
- hsa-miR-33b-3p
- hsa-miR-580-3p
- hsa-miR-186-3p
- hsa-miR-421
- hsa-miR-30e-3p
- hsa-miR-4251
- hsa-miR-224-3p
- hsa-miR-877-3p
- hsa-miR-16-1-3p
- hsa-miR-105-3p
- hsa-miR-142-3p
- hsa-miR-374b-3p
- hsa-miR-576-3p
- hsa-miR-203a-3p
- hsa-miR-615-3p
- hsa-miR-494-3p
- hsa-miR-938
- hsa-miR-489-3p
- hsa-miR-30d-3p
- hsa-miR-548t-5p
- hsa-miR-499a-3p
- hsa-miR-141-3p
- hsa-miR-548a-3p
- hsa-miR-876-3p
- hsa-miR-4252
- hsa-miR-633
- hsa-miR-515-3p
- hsa-miR-181a-3p
- hsa-miR-545-3p
- hsa-miR-548g-3p
- hsa-miR-20a-3p
- hsa-miR-345-5p
- hsa-miR-1200
- hsa-miR-29a-3p
- hsa-miR-4262
- hsa-miR-628-3p
- hsa-miR-378a-3p
- hsa-miR-1208
- hsa-miR-551b-3p
- hsa-miR-607
- hsa-miR-543
- hsa-miR-500a-3p
- hsa-miR-3185
- hsa-miR-3164
- hsa-miR-365a-3p
- hsa-miR-569
- hsa-miR-196a-3p
- hsa-miR-155-3p
- hsa-miR-582-3p
- hsa-miR-452-3p
- hsa-miR-1245a
- hsa-miR-496
- hsa-miR-3167
- hsa-miR-942-5p
- hsa-miR-600
- hsa-miR-4273
- hsa-miR-670-3p
- hsa-miR-130b-3p
- hsa-miR-34a-3p
- hsa-miR-573
- hsa-miR-647
- hsa-miR-26b-3p
- hsa-miR-34c-5p
- hsa-miR-197-3p
